Organism: Homo sapiens
Source: Harmonizome dataset TargetScan Predicted Nonconserved microRNA Targets
Set type: microRNA
Association: target gene-microRNA associations predicted using nonconserved miRNA seed sequences
Measurement: association by computational motif search

Genes (372):
KIAA0586, TMEM169, ZNF385A, OLIG1, TSSK4, FRS2, AQR, RPL36A, POLDIP2, STAU1, CBLN1, SRXN1, TOE1, PRMT2, DHX32, SLC12A2, BIN2, GABRG1, OTUD1, PRPF40A, NKTR, TDG, SEMA4B, YBEY, SEPHS1,
GPR162, AGPAT5, EHD1, DNA2, LRP6, PDE12, GEM, THNSL1, JAZF1, EN2, ADGRF3, ZNF287, ZNF582, SLX1B, PPP1R9A, TAF1, THAP9, SLX1A, NFX1, ALS2, KRTAP4-6, CYP3A5, MIOS, USP44, GTF2H2,
PRDM10, GORAB, PDS5B, PRR30, FAM111A, FRK, PRR32, SLC35D3, CNOT8, DDX60L, PWWP3B, MACO1, PON1, WDR77, GNB5, GTF2H2C, CRISP3, TMEM243, SLC28A1, TMTC3, MARK3, PPAT, KCTD6, IFNGR1, RNF130,
TET1, SLC30A5, PCDH7, ZNF24, TOR1AIP2, KCNAB1, CYSLTR2, NSUN4, MTUS2, NAALAD2, HACD4, PNPLA3, H2BC5, CEACAM5, NME9, PURG, MASP1, HBS1L, PLP1, NDUFB11, PCDH10, ATP5MC3, CAMSAP2, HSPH1, RRN3,
UBE2V1, TRAPPC8, GALP, PEDS1-UBE2V1, MGST3, BCO1, TARS1, PRPH2, TXK, SH3YL1, ANKRD37, CCDC59, SEC24A, B3GNT1, ACADS, BRCA1, OGFOD1, SENP7, CCDC82, KCNMB4, SERF1B, SLC10A7, FNDC3A, PLPP5, TPGS2,
IL1RAP, CERK, COL17A1, RHOBTB3, LEPROTL1, GLYATL2, BLTP1, CFAP184, TWF1, GDF15, RSRC1, RPS6KL1, FOXA3, KCNA3, CTC1, EZR, GRHL2, CADM4, PAPPA, SNX31, PGAP1, BUB3, KLRC4, RBM44, SERF1A,
LIPT2, IFT80, HLA-DQA1, C2orf72, PLPP6, LRRIQ3, TMPRSS11A, PDLIM5, NAV3, WT1, ROM1, ZBTB40, H3-5, ABT1, C3orf80, ZDHHC6, ASAP1, APEX2, ACIN1, TNFAIP8, CD2AP, HSP90AA1, SPINK5, ZBED11, B3GALNT2,
OR7D2, LITAF, NCBP2, SLC23A1, CCR6, DENND3, PIGG, GDF6, PEX13, SLFN5, PHLDA1, PTGS2, MAIP1, DRC3, PHB1, PSG1, ZBTB26, ITPKC, TMEM135, ZNF529, EP300, PHACTR2, MAP3K21, MC2R, VSIG2,
ILDR1, NIP7, OSBPL9, LAGE3, NRROS, CPNE3, SLC15A5, GRAMD1C, NUDT10, TMEM45B, TTC39C, PSCA, APOBEC3H, NKX3-1, ATP13A4, CCDC12, RNF145, ZNF100, SON, LRBA, H2AZ2, PRMT6, STYXL2, ZNF780B, ATP11A,
RFT1, SNX13, ZSCAN31, SVOPL, TMEM218, CHD6, ADAMTSL1, CRYBA4, CBL, TWSG1, CDKN2AIP, KANSL1L, SDC2, ST8SIA1, FRMPD2, PIH1D2, TC2N, TBC1D22A, MMP2, OTOR, ANKDD1A, PABIR1, LRRTM2, UTP14C, NETO1,
LDAH, PNN, ATAT1, ERI1, SLC31A1, EPHA5, MSX1, DDX1, SCD5, E2F6, PIBF1, NKD1, SCARB2, EHBP1, KMT2B, ARSD, RHOV, LONRF2, C17orf75, SLC35G3, PDZD2, DTNA, IKZF4, PTBP3, USP13,
SMIM9, RBM41, WDR37, CYB561, BRCC3, SET, TOPBP1, RGPD1, SERTM1, IGSF5, RET, SLCO2B1, FSHB, BSPRY, LRRC71, SLITRK2, ALG13, LYSMD3, AOPEP, LMAN2L, TMF1, MED23, FSTL5, RHOH, CENPP,
NKAP, PARS2, CDC50B, TMEM267, MTPAP, PRRT2, ADRA1D, GYG1, EIF1AX, ANKRD55, BAG2, VGLL3, ABHD12, SLC5A8, MCPH1, DDX4, DACH1, TMCC1, EXPH5, CD164, PLSCR1, KCNMB2, CLECL1, TARS3, VEGFC,
RBM10, DNAJB11, MAGI1, CRB1, UBA5, PAH, CLDN16, F2R, MTMR2, TIGD3, ABHD6, BPIFC, MMP16, SCAPER, BAG5, IL17D, GNG4, SLAMF1, HOXD3, DENND4A, GOLGA7, ZFP64, ABRACL, DZIP3, ZC3HAV1,
TMEM14EP, ACSS1, ADH6, MMUT, PDCL, RAB3IP, KHDRBS2, HADH, DSG2, CDYL, IRAG1, TGFB2, GLYAT, CEP68, PID1, DEPDC1, PIK3R3, TIMM10B, DSC2, CUL1, MAGEB4, SLC7A14

Gene set: hsa-miR-499a-5p
Link: http://www.targetscan.org/cgi-bin/targetscan/vert_70/targetscan.cgi?mirg=hsa-miR-499a-5p
